Autism
Homo sapiens, Harmonizome dataset ClinVar Gene-Phenotype Associations 2025

A disorder beginning in childhood. It is marked by the presence of markedly abnormal or impaired development in social interaction and communication and a markedly restricted repertoire of activity and interest. Manifestations of the disorder vary greatly depending on the developmental level and chronological age of the individual. (DSM-IV). An autism spectrum disease that is a disorder of neural development characterized by impaired social interaction and communication, and by restricted and repetitive behavior observed in children before a child is three years old. (Experimental Factor Ontology, EFO_0003758)

Link: https://www.ncbi.nlm.nih.gov/medgen/13966
Set type: phenotype
Association: gene-phenotype associations by crowd-sourced curation
Measurement: genetic association by literature curation

Genes (40):
SETD2 EEF1A2 MECP2 CHD8 BRME1 RPE65 CAMK2G PTEN RPL15 SCN2A PTCHD1 MSL2 AGA SHANK3 ANK3 SCN1A CNTNAP2 ACTL6B CHRNA1 SRD5A3 SLC9A9 SNRPN KMT2D ASPA CC2D1A
SHANK2 SPTBN5 TBR1 ADNP TCF7L2 SCN5A TCF20 PRR12 CLTCL1 NLGN4X GML TTC19 AIFM1 CDKL5 AMPD1
